Organism: Gallus gallus
Source: miRDB v6.0
Method: targets predicted by MirTarget, scored from 50 to 100; a score above 80 is most likely real

Predicted targets, score 80 to 90 (14):
CBFA2T3 SAMD4A IRF7 LOC107052453 TAL1 TMEM196 LAMA5 VSX1 NR4A2 FRRS1L GRIK4 PIPOX SLC8A1 MAP3K14

Predicted targets, score 90 to 100 (4):
- USP42 (ubiquitin specific peptidase 42)
- TOR1A (torsin family 1 member A)
- CEBPD (CCAAT/enhancer binding protein delta)
- LAMTOR3 (late endosomal/lysosomal adaptor, MAPK and MTOR activator 3)

Transcript models since retired from RefSeq, score 80 or more (16):
XM_015283446 XM_015283438 XM_015283441 XM_015283442 XM_015294264 XM_015283450 XM_015283444 XM_015283439 XM_015283447 XM_015283448 XM_015283445 XM_015294262 XM_015283443 XM_015294263 XM_015294265 XM_015283449

microRNA: gga-miR-1723
